Organism: Homo sapiens
Source: Harmonizome dataset Klijn et al., Nat. Biotechnol., 2015 Cell Line Gene Expression Profiles
Set type: cell line
Association: gene-cell line associations by differential expression of gene across cell lines
Measurement: gene expression by RNA-seq

High expression (1212):
TMEM254, ARL3, AKTIP, C17orf75, ZNF649, CHD9, ZNF613, SFXN2, CIRBP-AS1, RBL2, TRIM8, ZNF581, RPL28, ZMIZ1, FBRS, ZNF865, YTHDC1, ZNF784, RPS24, MIR9-3HG, ASB13, CFAP58, FIZ1, MESP1, RHOT1,
ATXN1, ZNF579, GSTO2, ZNF628, ZNF350, KAT6B, NAT14, ZNF217, PCP2, SLK, SMIM11, GREB1, FAM149B1, RMND1, TINCR, GID8, COIL, LOC100130746, PLIN5, LCMT1, CHCHD1, RBP5, ZNF207, POLR3A, COMTD1,
LRSAM1, STN1, SIAH2, ZNF615, KDM4B, CCDC106, MKS1, ZNF239, TMEM254-AS1, SMS, HSD17B1, ACTA1, PPIF, PHF12, MBOAT1, TPBG, CMYA5, LMTK3, VDAC2, TRPS1, TSC22D3, ZNF830, TAB2, SNORD36C, RARA,
MED13L, NEURL1, PPP3CB, ZNF580, SLC26A11, VPS52, CRAT, NAIF1, ZNF710, SEC24C, PRR14, YTHDF1, ADK, TTC39A, PREX1, TPRN, DLG5, BEND3P3, GINM1, PPM1J, LGALS8, GOLM1, LGALS8-AS1, RGL2, AP3M1,
FAM110A, TCEA2, ZNF614, IQANK1, ISOC2, LSM14B, COL2A1, ZBTB2, ZER1, RBM4B, FTO, PIGO, BTG1, CISH, P2RX4, ZNF16, REEP6, REST, FBXL22, NELFCD, ZNF766, ZNF605, MAP6D1, TMEM79, GMEB2,
CFAP126, ZNF768, SLC6A9, HCG25, SUZ12, TJP3, ABAT, WDR97, RPL23A, KMT5C, GATA3, ECD, LMCD1, DLG5-AS1, KDM7A-DT, HOXC6, TFAP2C, ZNF836, ZNF213, HSDL2, FAM174B, N4BP2L2, GSK3B, DCPH1, TSPYL1,
NPIPA3, ZNF251, MSL1, EMP2, ARPIN, FGD3, INPP4B, GAA, SLC66A3, SAMD8, MTG2, U2AF2, KCTD3, EIF1, LOC100131132, RAE1, DNAJC7, CSTF1, RAPGEFL1, ACOT2, RPS18, CACNA1I, ZBTB12, DHX40, ADAMTSL5,
WWP1, ERAL1, NPIPA2, INTS14, CELSR2, LOC642361, ARPIN-AP3S2, PDZK1, HDAC11, ATF6B, THSD4, STOML2, TAF4, ZSWIM1, RPL4, CLSTN3, UBC, PITX1, CPT1C, IP6K2, ULK1, RPL23, ANAPC7, DCAF4, ZNF524,
UNC119, PDE8B, SDAD1, RNF146, SCAF8, LINC02878, SNRNP35, SAR1A, NDUFB6, BTBD9, WWC3, TAF1, TCFL5, RPL8, ZNF629, STARD5, GAPVD1, SNX14, ZNF76, BRD3, CEP135, MREG, ERMP1, SLC35A1, SMARCE1,
CARD14, WIPF2, ZBTB7A, MICU2, JADE3, TPD52L1, RABGAP1, MCCC2, TTLL9, CHD2, APPBP2, DPH3P1, UBE2Q2, CEP63, PLIN4, EIF4A3, CA12, GRHL3, ALG1L1P, HINT3, UBE3B, GNAS, THAP6, CCNG2, RPL15,
ETNK2, ZNF2, STC2, ANAPC13, ABT1, TMCC1, FAM217B, ZBTB6, ASS1, GGNBP2, BTF3L4, PTPA, BRD3OS, GPBP1L1, FAM222B, ADCY4, PATZ1, MTNAP1, TRIB3, LOC100507217, PEX11A, GSTM1, ZNF552, KCNK6, P3H4,
ZNF623, CUEDC1, PPP4C, STK11, DCTN3, MUC6, IPMK, SDF2, LIG3, MIR3064, ZNRF1, SYDE2, ASF1A, ZSWIM8-AS1, SLC41A3, AK9, TMC6, SEMA3F, SENP6, AP3S2, TCEAL4, EPOP, CAPS, SUSD2, AGAP5,
EIF4EBP2, SOX13, SEC63, RDH12, DCUN1D4, AMOTL2, SLC49A3, FBXL20, MUS81, PPP1R3D, XBP1, PPP1R13B, NEBL, TAF3, R3HDM2, MRPS23, SKA2, AASDH, TGM1, OSBPL2, TAF15, YME1L1, MRS2, MRGBP, HNRNPH2,
GOLGA4, TBC1D3, TULP4, DALRD3, LOC399491, ZNF485, MYORG, MRPL45, SUDS3, MIR1915HG, SENP8, CD24, ZUP1, ZFAND3, IFT38, VEZF1, VCP, LARGE1, RPGRIP1L, TRAF3IP2, SNED1, TGFBR3, RWDD1, RYK, ZNF627,
SCAP, CDC40, SLC12A5, DAAM1, CHTOP, MAPKAPK5, PRELID3B, RPL36A-HNRNPH2, MRPS16, FRS2, RPL7A, NPIPA5, GNRHR2, DAPK2, BICRAL, TASOR2, CTSD, ZNF83, KDM7A, CAMK2G, FUT1, TLE3, PEX12, AMZ1, MCM9,
ZNF320, PPT1, TAF11, ZSCAN9, RBM17, RSRC2, BNIPL, CAMK2B, IFT20, TYSND1, S1PR5, TMEM121, LRRC8E, LNX1, GLO1, MLLT10, GTF2H5, ODF2, ZBTB5, JAK1, SMYD2, ZNF77, ZNF91, ZC3H3, CCNP,
PCGF2, ZNF844, GNG13, ZNF512B, CASC3, ATXN2, NUFIP2, SH3BGR, RAB22A, RAB14, EEF1A1, PGBD2, SLMO2-ATP5E, JDP2, N4BP2L2-IT2, IGFBP4, WHR1, ZSWIM8, TMEM229B, CBX4, MED24, PRRT3, REM2, ATXN3, NKAIN1,
STX16, PNMA1, PRPF40B, PRKACA, MED4, ATP6V1G1, S100A14, BMS1P4, RAB25, SPAG5-AS1, AAGAB, APTX, ATP5F1E, AKT1S1, SEMA3G, CPSF4L, UBE2F, MPIG6B, RHPN1, RPL19, ZNF747, SYNCRIP, OCRL, PMPCA, PRSS27,
SEC11A, ZMYM5, FIP1L1, MAPK15, KDM5B, ZNF433, CARD9, MT-TP, PTPRG-AS1, EBF4, PDRG1, WAC-AS1, ANXA7, INTS6, ZNF555, TMEM63B, TMEM164, SNORD58B, NDST2, RBM39, SIX5, WAC, PGAP3, ZBTB9, SLC25A1,
YPEL3, PSPN, PTPRG, ZBTB42, ZNF329, LYRM9, MIR555, DUSP14, NCBP2, KMT5B, JARID2, WDR26, PCMT1, WDR5, CWC25, ZBTB22, SOCS7, KIN, GOLGA2, COX6C, SMG8, TGIF2, SLC9A8, KPNA1, ZNF341,
RHEBL1, COG3, CEP83, DNALI1, TRMT10C, LNX2, ZNF41, DHTKD1, SIM2, SNORD104, ZNF696, GPD1L, DNAJC1, COMMD3-BMI1, HSF2BP, PBX1, DCAF5, EEF1D, CD9, RAP2C, CILP2, GOLGA5, BMI1, ZNF140, SEC16A,
TFAP2A, GTF2H3, ZNF500, TOPORS, RPS21, DDX5, CCDC6, CACFD1, COMMD3, CRACR2B, BCL6, KAT8, GRAMD2A, IRF2BPL, TCF7L1, ANXA9, NECTIN4, GTF2H4, LATS1, KCTD6, COG2, MSI1, MED23, HAP1, FMR1,
MTRES1, TMEM238, SS18L1, EPN3, METTL25, LRRC37B, WNK1, SERINC1, MEAF6, SAYSD1, CLBA1, PCK2, SLC43A2, ZNF333, GJD3, ZMYM2, ZNF250, ZNF181, BCLAF3, STAT5B, ORC2, ATP6V1B1, BRWD1, ITPKC, GRTP1,
RPRD1B, UPF2, ZNF432, ARL1, ZBTB46, SIGMAR1, PCMTD2, KAT2A, ABCA2, LAMB2P1, KDM4A-AS1, HAGHL, MFSD8, LAGE3P1, SNX4, TXNIP, WDR25, TBL1XR1, TESK2, PBX2, GRINA, APBB2, LOC100506548, LMOD1, HYCC2,
ZNF525, TEAD3, MMP25, GPR179, RNF208, RILPL1, DUSP16, ZNF410, RPL30, ZNF34, SMARCA1, FANCG, COA5, UBE2D1, TESK1, PKD1P1, RNF7, SRF, RNF187, MIR4737, PREP, CD164, ZFYVE21, CAP2, ZNF625-ZNF20,
NUFIP1, COPS9, DCAF10, SUPT6H, DPH7, RNF224, C9orf78, MAPKAPK2, RGS11, VIPAS39, DCAF11, TTC3P1, PROSER1, PIP4K2B, POLG2, ZNF20, VPS37C, SLC25A24, ZBTB11, GREP1, SCYL2, ZNF439, RLF, VPS28, CUL9,
GLUL, RAB5C, ABCC11, COQ5, SKIC8, GDPD3, SACK1E, NAB2, QARS, INPP5J, PPIL4, LEO1, HEATR4, FBXO21, MIR4667, SETD1B, ALG14, NAAA, TMC4, CDKN1B, CISD3, NEIL1, PEX11B, SNORA31, MIMS2,
GMPR2, BAHD1, BLTP3A, PRPF6, RBM8A, MSMP, LOC440434, LSM14A, CRYL1, STRBP, ORMDL3, IRX5, MAPKAPK5-AS1, DRC12, PRSS8, TAPT1, EEIG1, SAP18, MIR939, FKBPL, GGPS1, FBXW2, GALNT6, CAMSAP3, PAK4,
VCF2, ZNF785, MLLT6, NPIPA1, DNAJC17, IVD, WDR6, RPS6KB1, ANKRD26, RBM18, MRPL42, ELAPOR1, MCCC1, EHMT1, FABP3, GSTO1, DHX57, MRPS10, PSMD3, BFSP2, CFAP157, FOXO3, CD27-AS1, SULT2B1, MMUT,
TEX2, ADM2, SYTL4, ULK3, UCKL1, HINT2, RNF10, ARHGAP39, FBXO46, SVBP, GATA2, NEK8, RNF139, NKRF, HEATR6, FYTTD1, PDCD7, DNASE2, RPS29, SKIDA1, ZNF888, TGFBR3L, RASD1, ZNF607, KDM4A,
SEMA6B, CIPC, RXRA, KRT19, STARD3, CXXC5, RB1, KREMEN2, FLYWCH2, ZRANB2-AS1, PRUNE1, PPP6C, MIR4728, NUDT9, CNOT2, PIAS4, TCEAL3, TSTD1, WTAP, MRPS18B, SBNO2, MTA3, EPRS1, UBR2, FEM1A,
TLK2, OSBPL5, PPDPF, RNF13, MIR632, PSTPIP2, CCDC107, PAQR6, STARD10, SYT7, TSSK2, ZNF391, ZMYND10, TMEM69, KLHL10, RAD23B, PEX7, VAPB, GFUS, CREB3L4, FKBP4, SPATA2, IBTK, ZNF561, LDB3,
CACNB1, ERBB2, UFL1, TGFBR1, TUBE1, ITPK1, LARP7, RXRB, TRIM32, ISY1, VPS45, C6orf62, ACOT1, FGFR3, TMEM81, MOAP1, DDX39B, PROX2, NISCH, DIDO1, DYNLL2, CAMKMT, MIR4680, ENTPD3, YIPF1,
CRABP2, CRIP1, ATP6V1G2-DDX39B, ZNF75A, APRG1, CCNI, RPS11, SOX12, LOC100506985, TMEM183A, PIAS3, SLC44A2, SRCIN1, TLE2, PTPRU, TIGD1, CCDC66, MKNK2, ZNF160, RANBP9, COPRS, TOB1, SHQ1, PRKCD, RPSA2,
UTP14C, SLC25A18, PIP5KL1, SLC25A25, CCDC120, SBNO1, CCDC154, ADIRF, NAXD, PTPRA, ZNF28, KLHL12, ALDH1L2, JUP, AKIRIN2, MAGED2, ZNF707, KIAA1143, MUC1, USO1, ARHGEF39, PHEX, BRAP, ZNF32, ADGRL1,
SPIN1, UBA6-DT, ALOX12, RARG, METTL14, DNAJC21, LRIG1, RBM3, FBXO32, ZNF137P, DPH6, ARID4A, TCAP, ARID4B, MICB, PPP4R2, TOR2A, TTC23L, SELENBP1, EDC3, IFT140, ZNF385A, ANXA11, ZCCHC7, WBP4,
NOA1, IRF2BP1, EPS15L1, KLHL11, MOCS3, RALGPS2, PPP1R15B, DIABLO, LMO4, MIR630, SMARCC1, GPAT2, THOC2, POLDIP2, NCOA5, UBOX5, KDM2A, NPC1L1, ZNF761, WDR83OS, RAB18, CCDC78, TLCD3B, ZNF592, NFIA,
GPT2, NLK, MARK3, POC1B, ETFBKMT, NHLRC4, RTF2, DOC2A, DNAH17, ENDOV, PDCD4, LOC648771, MYO6, CCDC59, NUP43, ZNF823, RPL35A, RPL29, ZNF517, CEP95, ZNF467, TUBB1, FADS2, ZNF701, AP1M2,
GRHPR, GPSM1, SNHG32, CCDC71, IDUA, RND1, CCDC40, DCAF6, USP21, CAMKK2, FIBP, ZNF444, ABCF3, NECTIN2, INHBE, RTF1, TMA7, MIEF2, SEMA3F-AS1, ADIRF-AS1, RPL13A, BRD2, BCKDHA, LOC100652768, ECT2L,
SET, ZNHIT3, ADO, ELOVL5, YARS1, COG6, LHPP, CLPX, DNAAF4, SPG11, STKLD1, CASTOR1, WDR83, SIDT2, GREB1L, FCGRT, GADD45B, CACNA2D2, ZC3H10, TSLIG2, SYNE4, ADAMTS13, GUCA1B, MTIF3, IARS1,
EOLA2, RAB40C, RHBDL3, RASGRP1, ZNF33A, CHCHD6, RUNX1, MKRN1, A4GALT, GPR107, PGS1, PTPN3, ZNF321P, ABCA11P, ATP6AP1, NRL, XPOT, DHFR2, RMDN3, ABCB9, FNBP1L, MAZ, RASL10B, CEBPG, TBX1,
PRRT2, TGFB3, TOMM20, SLC1A5, YEATS4, MTHFD2, ASB7, RPL13AP5, PAN3, ZNF136, MMRN2, WDR89, LOC100129484, MEX3A, TOMM70, P2RY11, SPG21, DPM1, RBM5, ECH1, HSPA1L, C3orf38, SYCP2, RAD52, ABCG5,
EXD3, SCAND2P, CTSF, RNF220, ABCC5, RPS17, MAX, NORAD, TTC3, STX5, TRIP4, RAB3D, CDK19, SERTAD3, WDR75, HACD3, TTC23, EEF1G, MAPK3, PIK3R3, AUTS2, PPP1R10, KANSL2, KIAA0040, LOC100131373,
SNX16, ABCC10, ZNF681, GOLGA1, KATNA1, PET100, SYNGR2, EEF2K, ATP6AP1L, SARS1, RPL23P8, YY1, ZFYVE9, RPS6KL1, CLN3, STX16-NPEPL1, NFATC4, TM2D3, USF2, SCARNA13, FUNDC2, S100A13, POGZ, ATP7B, COL9A2,
ALDH9A1, SMIM8, ZNF7, SYTL1, C6orf89, WDR5B, ATXN7L3B, SIN3A, FOXD2, MAPT, PPA2, CLK2, NHERF1, PDHB, KBTBD7, LY6E, UNG, NBPF1, LAMTOR3, TOP1MT, GLTP, MAGI3, USP30, ARTN, TCP11L2,
NUDT16L1, UBE2R2, ZNF443, RPL14, ZNF490, ZSCAN2, CDV3, TRMT5, USPL1, RGL3, NINJ1, MT-TR, NKPD1, STON1-GTF2A1L, CD27, LOC100506321, CUTALP, LDHD, MBTD1, SEC14L2, SMAD7, SLC50A1, MROH6, ZNF585B, ZNF571,
MAST4, PIGS, WNT4, FLJ22184, TSPYL4, TSPAN9, WBP1, TIMM9, MED25, ZFHX2, CFAP206, C9orf152, JMY, ZNF562, IL6ST, HBS1L, SPTBN4, ZNF564, SART3, PAGR1, PLXNB1, ZSWIM3, POTEKP, FBXL3, LOC100507656,
ODAD3, LOC286437, P4HTM, H3C4, MCF2L, RPP25L, ZNF816-ZNF321P, PADI2, TRIM17, CHAC1, SDHC, DENND2D, SLC2A4RG, HMG20B, TRPM4, SAMD10, FUBP3, NIPSNAP3A, NFXL1, TMOD3, NFYB, RBAKDN, ELMO2, MIR4700, C12orf76,
OXSM, MED12, BLCAP, RBM23, LOC100507316, ZC3H13, PAPSS2, PLA2G4C, ATAD5, FAM47E, ALDH3B2, RUSC2

Low expression (396):
MCMDC2, DCAF17, GPN2, USP14, SNHG6, THNSL1, SNORD103A, SMCHD1, ARL13B, DHDDS, NUDC, CDC14B, MRPL20, ZNF18, MDH2, PFKP, ARSB, HOOK3, YTHDF3, RAB12, STYXL1, MAP4K4, PBX3, PPP4R1, AURKAIP1,
SDCBP, TMEM64, ZFP64, SDHAF3, RALBP1, MAP2K4, DIAPH1, VDAC3, PRKAG2, AP3M2, ERAP1, ARMC1, COPS5, PSMC5, TMX4, FAM135A, FTSJ3, POR, CYP4V2, CAAP1, ANKS6, PTCH1, POM121C, IFT74, GSAP,
IFNAR2, GINS4, SPAG16, SRP68, NAPG, RCC1L, PANK4, IFI27L1, LOC100133315, GNB1, NEMP2, RAB2A, INTS11, HABP4, FAM89A, TXNRD1, ABCC4, ARHGAP10, RAB11FIP2, DUSP22, AFG3L2, CEP104, ATP11A, ARSA, ATAD3A,
GPAT4, MFHAS1, METTL21A, POLR3D, HUS1, PSMB10, LPIN2, PARP4, DLGAP1-AS2, ZNF70, FCHSD1, OSBPL3, MIR1182, SIK3, ICMT, ZC3H12C, SDF4, MRPS7, FASTKD1, TBL2, MAPRE2, LOC100653247, DNAJC30, ERI1, TTC33,
EIF5A2, ELAC2, ATP5MC1, ETV5, KXD1, ARAP1, NDUFV2, LOC400927, CEP76, LINC02693, SACS, YWHAH, PCGF5, SAMD9, FAHD2A, RER1, SKAP2, MALT1, TYMSOS, LOC148413, GALNT12, COPS6, DNAJC11, MRNIP, FLJ41757,
ENTPD4, ZDHHC2, ENOSF1, ZDHHC18, HARS1, RHBDD2, TBL1X, NOL9, LETM2, C8orf44, PSMC3IP, CBR1, BPNT2, DOLPP1, ARAP1-AS2, C1GALT1, CCDC134, TYMS, SNHG33, PPP2CB, METTL23, PARK7, B3GALT6, GPATCH3, PLAA,
CSPP1, H3-3B, RDH5, CYTH3, AGBL5, PINX1, TGS1, UBE2J2, STRAP, GANC, LRRC47, TPPP, LOC100133286, ACOT7, CCDC88A, EIF2AK2, NPLOC4, THAP3, R3HCC1, LOC202181, RIF1, BATF3, HDAC9, CAMTA1, CCDC82,
ARHGEF10, VCPIP1, IMPA1, ARL2, KANSL1-AS1, SEH1L, PLEKHA2, LOC100506860, GARIN1A, PUSL1, TRIM35, CEP192, YWHAG, LRP12, ERICH1, HSD17B11, SP140L, KPNB1, KAT2B, ARRDC3-AS1, HMGXB3, STAG3L2, MAFG, IL15, PLEKHH2,
MAML3, TPI1P2, DCBLD2, CBX3P2, PRKAA1, EXTL3, STIM1, FAM131B, DPY19L2P2, TMEM126A, FNTA, PMS2P3, ENO1, HOXA-AS3, RWDD2B, ATP6V1E2, NMT1, TM2D2, SPTBN1, CHD1L, ROR1, STEAP1, GAD1, DPYSL2, NOC2L,
VPS4A, FLJ13224, CAPRIN2, RELL2, KLHL2, NCOA2, HPS4, LDHA, IL15RA, LOC100506990, KDSR, LMAN1, TMEM161B, SLCO4A1, PRKCA, LOC100131655, ARFGEF1, POLA2, ATP6V1B2, ESCO2, ZBTB10, HEATR5B, PRKACB, SH3KBP1, SNF8,
BORCS8, FAM167A, PEX10, NR2F1, ADGRF3, AGFG2, PPM1G, ANKH, PTTG1, BAG4, LAMP3, HOXB3, CENPV, FGGY, PSD3, NIPBL, CAST, TMEM161B-DT, POLB, ME2, POFUT3, APOBEC3F, KBTBD8, DBF4B, MAP7D3,
FN3KRP, CDCA2, VPS37A, PNPO, HJURP, PLPBP, BTG3, SRSF6, NAB1, NSD3, MCF2L2, SFXN1, DEMA1, SLC41A2, MERTK, CARINH, RNF130, WRN, PLEKHA3, PM20D2, NT5C, ATAD3B, ZDBF2, SLC68A1, CHCHD3,
UBXN11, LRRC37A4P, NDUFAF7, CDK6, MCIDAS, PARP8, ERLIN2, GGH, NFATC1, DNAJC18, ACD, UPP1, SPATA9, CBX6, CCDC93, C18orf54, NMI, SRI, BIN3, NDC80, LOC100506302, MYH10, TUBA1B, EIF4H, SCG5,
UFSP1, RNPEPL1, EIF2D, LOC100507053, HPS5, CBX5, DBNL, JAG1, ITPRID2, RNMT, IGF2BP2, MIR4687, STRADB, PRXL2C, SEL1L3, ARHGDIA, IGF2BP3, TNIK, LAMTOR1, BTN3A3, PGBD1, SLIT1, IRF7, BTN3A2, ELAC1,
GPS1, PSMB8-AS1, AAMDC, NSUN5P1, PRCP, MSL3B, TMEM120A, NHEJ1, TNFRSF11A, GNPDA2, PTPRB, MRPL12, LNPK, WDR55, GNAL, NXN, TNFAIP3, RFC2, DNMBP, LRRC8C, CAPZA2, LYN, COA1, UBXN2B, STAMBPL1,
PRMT7, ADD3-AS1, MIR3153, PIGN, FAS, HLA-G, EPM2AIP1, RELCH, NDUFAF8, JRKL, NAMPT, SSU72, ATG13, HSPA4L, CYB5R5, PMS2P5, ARL2-SNX15, TMEM126B, GOLGA7, NLRC4, CDC27

Set: EFM-19
